Factor: SOX2 (SRY-box transcription factor 2) (part 7 of 7)
Species: Homo sapiens
Database: GTRD 20.06
Method: at least one ChIP-seq meta-cluster of the factor in the promoter, -1000 to +100 bp from the transcription start site

Bound genes, continued:
SNHG31, SNHG32, SNHG33, SNHG5, SNHG7, SNHG8, SNIP1, SNN, SNORA13, SNORA14B, SNORA16A, SNORA21, SNORA22B, SNORA24, SNORA24B, SNORA26, SNORA44, SNORA48, SNORA48B, SNORA50C, SNORA57, SNORA61, SNORA70C, SNORA72, SNORA73A,
SNORA74, SNORA74D, SNORA78, SNORA7A, SNORA80B, SNORD101, SNORD104, SNORD11, SNORD112, SNORD113-5, SNORD118, SNORD12, SNORD121B, SNORD12B, SNORD12C, SNORD13, SNORD13P3, SNORD14, SNORD15A, SNORD16, SNORD18A, SNORD1C, SNORD2, SNORD22, SNORD24,
SNORD25, SNORD26, SNORD27, SNORD28, SNORD30, SNORD42B, SNORD43, SNORD45C, SNORD46, SNORD48, SNORD49A, SNORD50B, SNORD54, SNORD55, SNORD58B, SNORD59A, SNORD60, SNORD61, SNORD65B, SNORD84, SNORD94, SNORD95, SNRK, SNRNP200, SNRNP25,
SNRNP27, SNRNP48, SNRNP70, SNRPA, SNRPA1, SNRPA1-DT, SNRPB, SNRPB2, SNRPC, SNRPD1, SNRPD2, SNRPD3, SNRPE, SNRPF, SNRPF-DT, SNRPG, SNRPN, SNTB2, SNTG1, SNTG2, SNU13, SNUPN, SNW1, SNX1, SNX10,
SNX10-AS1, SNX11, SNX12, SNX13, SNX15, SNX16, SNX17, SNX18, SNX19, SNX2, SNX21, SNX24, SNX25, SNX27, SNX3, SNX30, SNX30-DT, SNX33, SNX4, SNX5, SNX6, SNX8, SNX9, SOAT1, SOCS2,
SOCS3, SOCS3-DT, SOCS4, SOCS5, SOCS7, SOD1, SOD2, SON, SORBS1, SORBS2, SORBS2-AS1, SORBS3, SORCS1, SORD, SORD2P, SORL1, SORT1, SOS1, SOS2, SOST, SOSTDC1, SOWAHC, SOWAHD, SOX1-OT, SOX11,
SOX12, SOX14, SOX15, SOX2, SOX2-OT, SOX21, SOX4, SOX5, SOX6, SOX9, SOX9-AS1, SP1, SP110, SP2, SP3, SP4, SP5, SP7, SP8, SPA17, SPACA5, SPACA6, SPAG1, SPAG16, SPAG17,
SPAG4, SPAG7, SPAG8, SPAG9, SPARC, SPARCL1, SPART, SPART-AS1, SPAST, SPATA1, SPATA13, SPATA2, SPATA20, SPATA24, SPATA2L, SPATA31A6, SPATA31G1, SPATA33, SPATA4, SPATA41, SPATA6, SPATA7, SPATA9, SPATC1L, SPATS2,
SPATS2L, SPC24, SPC25, SPCS1, SPCS2, SPDL1, SPDYA, SPECC1, SPEF1, SPEF2, SPEG, SPEM1, SPEN, SPESP1, SPG11, SPG21, SPHAR, SPHK1, SPHK2, SPHKAP, SPIDR, SPIN1, SPIN2A, SPIN2B, SPIN3,
SPIN4, SPINDOC, SPINK1, SPINK5, SPINT1, SPINT1-AS1, SPINT2, SPIRE2, SPMAP2L, SPMIP2, SPMIP5, SPMIP7, SPMIP8, SPNS1, SPNS2, SPOCD1, SPOCK1, SPON2, SPOP, SPOUT1, SPP1, SPPL2A, SPPL2B, SPPL3, SPRED1,
SPRED2, SPRED3, SPRING1, SPRTN, SPRY1, SPRY2, SPRY4, SPRYD3, SPRYD4, SPRYD7, SPSB3, SPSB4, SPTAN1, SPTB, SPTBN1, SPTBN4, SPTBN5, SPTLC1, SPTLC1P1, SPTLC2, SPTSSB, SPTY2D1, SPX, SQLE, SQSTM1,
SRA1, SRARP, SRC, SRCAP, SRCAP-AS1, SRCIN1, SRD5A1, SRD5A3-AS1, SREBF1, SREBF2, SREK1, SREK1IP1, SRF, SRFBP1, SRGAP1, SRGAP2, SRGAP3, SRI, SRM, SRP14, SRP14-DT, SRP14P5, SRP19, SRP54, SRP68,
SRP9, SRPK2, SRPRA, SRPRB, SRPX, SRPX2, SRRD, SRRM1, SRRM2, SRRM2-AS1, SRRM3, SRRM4, SRRM5, SRRT, SRSF1, SRSF10, SRSF11, SRSF2, SRSF3, SRSF4, SRSF5, SRSF6, SRSF7, SRSF8, SRSF9,
SS18, SS18L2, SSB, SSBP1, SSBP2, SSBP3, SSC4D, SSH2, SSH3, SSNA1, SSPN, SSR1, SSR2, SSR3, SSR4, SSRP1, SSU72, SSU72-AS1, SSUH2, SSX2IP, ST13, ST18, ST20, ST20-MTHFS, ST3GAL1,
ST3GAL2, ST3GAL3, ST3GAL4, ST3GAL5, ST6GAL1, ST6GAL2, ST6GALNAC1, ST6GALNAC2, ST6GALNAC3, ST6GALNAC4, ST7-AS1, ST7-AS2, ST7-OT4, ST7L, ST8SIA1, ST8SIA4, STAB2, STAG1, STAG1-DT, STAG2, STAG3, STAG3L3, STAG3L4, STAG3L5P, STAM,
STAM-DT, STAM2, STAMBP, STAP2, STARD10, STARD13, STARD13-AS, STARD3, STARD3NL, STARD4, STARD5, STARD6, STARD7, STARD9, STAT1, STAT2, STAT3, STAT4, STAT5B, STAT6, STAU1, STAU2, STAU2-AS1, STC1, STC2,
STEAP2, STEAP2-AS1, STEAP3, STEEP1, STIL, STIM1, STIMATE, STIMATE-MUSTN1, STIP1, STK10, STK11, STK11IP, STK16, STK17A, STK17B, STK24, STK25, STK3, STK31, STK32A, STK32B, STK32C, STK33, STK35, STK36,
STK38, STK38L, STK4, STK4-DT, STK40, STKLD1, STMN1, STMN3, STMN4, STMND1, STN1, STOML1, STOML2, STOML3, STON1-GTF2A1L, STON2, STOX2, STPG1, STRA6, STRADA, STRADB, STRAP, STRBP, STRIP1, STRIP2,
STRIT1, STRN, STRN3, STRN4, STT3A, STT3A-AS1, STT3B, STUM, STX10, STX11, STX12, STX16, STX16-NPEPL1, STX17, STX18, STX18-AS1, STX18-IT1, STX19, STX1A, STX2, STX3, STX4, STX5, STX5-DT, STX6,
STX7, STX8, STXBP3, STXBP5-AS1, STXBP5L, STYK1, STYX, STYXL1, SUB1, SUCLA2, SUCLA2-AS1, SUCLG1, SUCNR1, SUCO, SUDS3, SUFU, SUGCT, SUGP1, SUGP2, SUGT1, SUGT1-DT, SUGT1P1, SUGT1P3, SUGT1P4-STRA6LP, SUGT1P4-STRA6LP-CCDC180,
SULF1, SULF2, SULT1C2, SULT2B1, SULT6B1, SUMF2, SUMO1, SUMO2, SUN1, SUN2, SUN3, SUOX, SUPT16H, SUPT3H, SUPT4H1, SUPT5H, SUPT7L, SUPV3L1, SURF1, SURF2, SURF4, SURF6, SUSD1, SUSD2, SUSD6,
SUV39H1, SUV39H2, SUZ12, SV2A, SV2B, SVBP, SVIL, SVIP, SVOP, SWAP70, SWI5, SWSAP1, SWT1, SYAP1, SYBU, SYCE1L, SYCE2, SYCE3, SYCP2L, SYDE1, SYF2, SYK, SYMPK, SYN1, SYNCRIP,
SYNE1, SYNE1-AS1, SYNE2, SYNGAP1, SYNGR2, SYNGR4, SYNJ1, SYNJ2, SYNJ2BP, SYNJ2BP-COX16, SYNM, SYNPO2, SYNPR, SYNRG, SYPL1, SYS1, SYS1-DBNDD2, SYT1, SYT11, SYT12, SYT14, SYT17, SYT2, SYT3, SYT4,
SYT8, SYT9-AS1, SYTL1, SYTL2, SYTL5, SYVN1, SZRD1, SZT2, TAAR6, TAB1, TAB2, TAB3, TAC1, TACC1, TACC2, TACC3, TACO1, TACR1, TACSTD2, TADA1, TADA2A, TADA2B, TADA3, TAF1, TAF10,
TAF11, TAF12, TAF13, TAF15, TAF1A, TAF1A-AS1, TAF1B, TAF1C, TAF1D, TAF2, TAF3, TAF4, TAF4B, TAF5, TAF5L, TAF5LP1, TAF6, TAF6L, TAF8, TAF9, TAFA1, TAFA2, TAFA4, TAGAP-AS1, TAGLN,
TAGLN2, TAGLN3, TAL1, TALDO1, TAMALIN, TAMM41, TANC1, TANC2, TANGO2, TANGO6, TANK, TAOK2, TAOK3, TAPBP, TAPT1, TARBP2, TARDBP, TARID, TARS1, TARS2, TAS1R1, TAS2R2, TAS2R7, TAS2R8, TASOR,
TASOR2, TASP1, TAT-AS1, TATDN1, TATDN2, TATDN3, TAX1BP1, TAX1BP3, TBC1D1, TBC1D10A, TBC1D10B, TBC1D13, TBC1D14, TBC1D16, TBC1D17, TBC1D19, TBC1D2, TBC1D20, TBC1D22A, TBC1D22B, TBC1D23, TBC1D24, TBC1D25, TBC1D2B, TBC1D30,
TBC1D31, TBC1D32, TBC1D4, TBC1D5, TBC1D8, TBC1D8B, TBC1D9, TBCA, TBCB, TBCC, TBCCD1, TBCD, TBCEL, TBCK, TBK1, TBKBP1, TBL1X, TBL1XR1, TBL2, TBL3, TBP, TBPL1, TBR1, TBX15, TBX18-AS1,
TBX22, TBX3, TBX6, TBXAS1, TBXT, TCAF1, TCAIM, TCEA1, TCEA2, TCEA3, TCEAL1, TCEAL8, TCEAL9, TCEANC, TCEANC2, TCERG1, TCF12, TCF19, TCF21, TCF25, TCF3, TCF4, TCF4-AS1, TCF7L1-IT1, TCF7L2,
TCFL5, TCHP, TCIM, TCL1B, TCN2, TCOF1, TCP1, TCP11, TCP11L1, TCP11L2, TCP1P3, TCTA, TCTN1, TCTN2, TCTN3, TDG, TDP1, TDP2, TDRD3, TDRG1, TDRKH, TDRKH-AS1, TEAD1, TEAD2, TEAD3,
TECPR1, TECR, TECTA, TEDC1, TEF, TEFM, TEK, TEKT2, TEKT3, Telomerase-vert, TEN1-CDK3, TENM2, TENM3, TENM4, TENT2, TENT4A, TENT4B, TENT5A, TENT5B, TENT5C, TENT5C-DT, TEPSIN, TERC, TERF1, TERF2,
TES, TESK2, TESMIN, TESPA1, TET1, TET2, TET3, TEX10, TEX13A, TEX15, TEX19, TEX2, TEX261, TEX41, TEX46, TEX48, TEX52, TEX9, TFAM, TFAP2A, TFAP2D, TFAP4, TFB1M, TFB2M, TFCP2,
TFCP2L1, TFDP2, TFE3, TFEB, TFF3, TFG, TFIP11, TFIP11-DT, TFPI, TFPI2, TFPT, TFRC, TG, TGFA, TGFB1, TGFB3, TGFBI, TGFBR1, TGFBR3, TGIF1, TGILR, TGM6, TGOLN2, TGS1, THADA,
THAP1, THAP10, THAP11, THAP12, THAP2, THAP3, THAP4, THAP5, THAP6, THAP7, THAP7-AS1, THAP8, THAP9, THAP9-AS1, THBS2, THBS3, THBS3-AS1, THBS4, THBS4-AS1, THEM4, THEMIS, THG1L, THNSL1, THOC1, THOC2,
THOC5, THOC6, THOC7, THOP1, THPO, THRA, THRAP3, THSD4, THSD7A, THTPA, THUMPD1, THUMPD3, THUMPD3-AS1, THY1, THYN1, TIA1, TIAL1, TIAM1, TIAM1-AS1, TIAM2, TICRR, TIFA, TIGAR, TIGD1, TIGD2,
TIGD3, TIGD4, TIGD5, TIGD6, TIGD7, TIMELESS, TIMM10, TIMM10B, TIMM13, TIMM17A, TIMM17B, TIMM21, TIMM22, TIMM23, TIMM29, TIMM44, TIMM50, TIMM8A, TIMM8B, TIMM9, TIMMDC1, TIMP1, TIMP2, TIMP4, TINAGL1,
TINF2, TIPARP, TIPIN, TIPRL, TJAP1, TJP1, TJP2, TJP3, TK1, TK2, TKFC, TKTL1, TLCD1, TLCD2, TLCD4, TLCD4-RWDD3, TLCD5, TLE1, TLE2, TLE3, TLE4, TLE5, TLE6, TLK1, TLK2,
TLL1, TLL2, TLN1, TLN2, TLN2-AS2, TLNRD1, TLR1, TLR3, TLR4, TLR5, TLR6, TLX1, TLX1NB, TLX3, TM2D1, TM2D2, TM4SF1, TM4SF1-AS1, TM4SF18, TM4SF19, TM4SF19-AS1, TM4SF4, TM7SF2, TM7SF3, TM9SF1,
TM9SF2, TM9SF3, TM9SF4, TMA16, TMA7, TMA7B, TMBIM1, TMBIM4, TMBIM6, TMC1, TMC4, TMC5, TMC5-AS1, TMC6, TMC8, TMCC1, TMCC1-DT, TMCC2, TMCC3, TMCO1, TMCO4, TMCO6, TMED1, TMED10, TMED2,
TMED5, TMED7, TMED7-TICAM2, TMED8, TMED9, TMEFF1, TMEFF2, TMEM100, TMEM101, TMEM102, TMEM105, TMEM106B, TMEM108, TMEM109, TMEM109-DT, TMEM11, TMEM11-DT, TMEM114, TMEM115, TMEM116, TMEM117, TMEM120A, TMEM120B, TMEM123, TMEM123-DT,
TMEM125, TMEM126A, TMEM126B, TMEM127, TMEM128, TMEM129, TMEM130, TMEM131, TMEM132A, TMEM132B, TMEM134, TMEM135, TMEM138, TMEM139, TMEM141, TMEM143, TMEM147, TMEM147-AS1, TMEM14A, TMEM14B, TMEM14B-DT, TMEM14C, TMEM150C, TMEM151B, TMEM160,
TMEM161A, TMEM161B, TMEM161B-DT, TMEM165, TMEM167A, TMEM167B, TMEM168, TMEM170A, TMEM175, TMEM176A, TMEM176B, TMEM178A, TMEM179B, TMEM18, TMEM18-DT, TMEM181, TMEM182, TMEM183A, TMEM184A, TMEM184C, TMEM185B, TMEM186, TMEM190, TMEM191A, TMEM191B,
TMEM192, TMEM198B, TMEM200A, TMEM200B, TMEM200C, TMEM201, TMEM205, TMEM208, TMEM209, TMEM212, TMEM213, TMEM214, TMEM216, TMEM217, TMEM218, TMEM219, TMEM220, TMEM221, TMEM222, TMEM223, TMEM230, TMEM231, TMEM232, TMEM234, TMEM238,
TMEM242, TMEM243, TMEM245, TMEM246-AS1, TMEM248, TMEM25, TMEM250, TMEM256, TMEM258, TMEM259, TMEM26, TMEM260, TMEM263, TMEM265, TMEM266, TMEM267, TMEM268, TMEM278, TMEM30A-DT, TMEM33, TMEM35A, TMEM37, TMEM38A, TMEM38B, TMEM39A,
TMEM39B, TMEM41A, TMEM41B, TMEM42, TMEM43, TMEM44, TMEM45A, TMEM47, TMEM50B, TMEM52, TMEM53, TMEM59, TMEM60, TMEM62, TMEM63A, TMEM63C, TMEM65, TMEM67, TMEM68, TMEM69, TMEM70, TMEM72, TMEM79, TMEM82, TMEM86A,
TMEM87A, TMEM87B, TMEM9, TMEM91, TMEM94, TMEM95, TMEM97, TMEM98, TMEM9B, TMF1, TMLHE, TMOD3, TMPO, TMPO-AS1, TMPOP2, TMPPE, TMPRSS11BNL, TMPRSS11F, TMPRSS13, TMPRSS15, TMPRSS3, TMPRSS4, TMPRSS5, TMPRSS7, TMSB10,
TMSB15B, TMSB4X, TMSB4XP4, TMT1A, TMT1B, TMTC1, TMTC2, TMTC3, TMUB2, TMX1, TMX2, TMX2-CTNND1, TMX3, TMX4, TNC, TNFAIP1, TNFAIP2, TNFAIP3, TNFAIP8, TNFRSF10A, TNFRSF10A-DT, TNFRSF10B, TNFRSF10B-AS1, TNFRSF11B, TNFRSF12A,
TNFRSF19, TNFRSF21, TNFRSF6B, TNFRSF9, TNFSF10, TNFSF9, TNIK, TNIP1, TNIP2, TNIP3, TNK2, TNKS, TNKS2, TNKS2-DT, TNN, TNNT1, TNPO1, TNPO2, TNPO3, TNRC18, TNRC6A, TNRC6B, TNRC6C, TNS2, TNS2-AS1,
TNS3, TNXB, TOB1, TOB1-AS1, TOB2, TOE1, TOGARAM1, TOGARAM2, TOM1L1, TOM1L2, TOMM20, TOMM20P3, TOMM22, TOMM40, TOMM40L, TOMM5, TOMM6, TOMM7, TOMM70, TOP1, TOP1MT, TOP2A, TOP2B, TOP3A, TOP3B,
TOR1A, TOR1AIP1, TOR1AIP2, TOR1B, TOR2A, TOR3A, TOX, TOX-DT, TOX2, TOX3, TOX4, TP53, TP53BP1, TP53BP2, TP53I11, TP53I13, TP53I3, TP53INP1, TP53INP2, TP53TG1, TP53TG5, TP63, TPCN1, TPD52, TPD52L1,
TPD52L2, TPGS1, TPGS2, TPH2, TPI1, TPI1P2, TPK1, TPM1, TPM3, TPM3P9, TPM4, TPMT, TPO, TPP1, TPP2, TPPP3, TPR, TPRA1, TPRG1, TPRG1L, TPRKB, TPRN, TPRX1, TPRXL, TPST1,
TPST2, TPT1, TPX2, TRA2A, TRA2B, TRABD, TRAC, TRADD, TRAF1, TRAF2, TRAF3IP2, TRAF3IP2-AS1, TRAF4, TRAF5, TRAF6, TRAF7, TRAFD1, TRAIP, TRAJ12, TRAJ13, TRAJ17, TRAJ23, TRAJ24, TRAJ25, TRAJ26,
TRAJ27, TRAJ28, TRAJ31, TRAJ32, TRAJ35, TRAJ41, TRAJ42, TRAJ43, TRAJ7, TRAK1, TRAK2, TRANK1, TRAP1, TRAPPC1, TRAPPC10, TRAPPC11, TRAPPC12, TRAPPC13, TRAPPC14, TRAPPC2, TRAPPC2B, TRAPPC3, TRAPPC4, TRAPPC6A, TRAPPC6B,
TRAPPC8, TRAPPC9, TRARG1, TRAV13-1, TRAV17, TRAV18, TRAV22, TRAV29DV5, TRAV40, TRAV5, TRAV8-2, TRAV8-3, TRBJ2-1, TRBJ2-2, TRBV13, TRBV14, TRBV2, TRBV20-1, TRBV24-1, TRBV30, TRBV4-2, TRBV5-1, TRBV6-1, TRBV6-4, TRBVB,
TRCG1P, TRCR1, TRD-AS1, TRDD1, TRDD2, TRDD3, TRDMT1, TRERF1, TREX1, TRGV9, TRHDE, TRIAP1, TRIB1, TRIB2, TRIB3, TRIM11, TRIM11-AS1, TRIM14, TRIM15, TRIM16, TRIM2, TRIM21, TRIM22, TRIM23, TRIM24,
TRIM25, TRIM26, TRIM27, TRIM28, TRIM29, TRIM35, TRIM36, TRIM37, TRIM39, TRIM4, TRIM41, TRIM45, TRIM46, TRIM47, TRIM5, TRIM52, TRIM54, TRIM56, TRIM59, TRIM59-IFT80, TRIM6, TRIM6-TRIM34, TRIM67, TRIM67-AS1, TRIM68,
TRIM69, TRIM7, TRIM8, TRIO, TRIOBP, TRIP10, TRIP11, TRIP12, TRIP13, TRIP4, TRIP6, TRIQK, TRIR, TRIT1, TRMO, TRMT1, TRMT10A, TRMT10C, TRMT11, TRMT112, TRMT13, TRMT1L, TRMT2A, TRMT44, TRMT5,
TRMT6, TRMT61B, TRMT9B, TRMU, TRNAU1AP, TROAP, TRPC4, TRPC4AP, TRPC5OS, TRPC6P7, TRPC6P9, TRPC7, TRPM1, TRPM3, TRPM4, TRPM6, TRPM7, TRPM8, TRPS1, TRPT1, TRPV3, TRUB1, TRUB2, TSACC, TSC1,
TSC2, TSC22D1, TSC22D2, TSC22D3, TSC22D4, TSEN15, TSEN2, TSEN34, TSEN54, TSFM, TSG101, TSGA10, TSGA10IP, TSHZ1, TSKU, TSKU-AS1, TSLIG1, TSLIG2, TSLIG3B, TSN, TSNARE1, TSNAX, TSNAX-DISC1, TSNAX-DT, TSNAXIP1,
TSPAN1, TSPAN10, TSPAN11, TSPAN12, TSPAN13, TSPAN14, TSPAN15, TSPAN16, TSPAN17, TSPAN18, TSPAN19, TSPAN3, TSPAN31, TSPAN33, TSPAN4, TSPAN5, TSPAN6, TSPAN7, TSPAN8, TSPAN9, TSPEAR-AS1, TSPYL1, TSPYL2, TSPYL4, TSR1,
TSR2, TSR3, TSSC4, TSSK6, TST, TSTD1, TSTD2, TTBK1, TTBK2, TTC1, TTC12, TTC12-DT, TTC13, TTC14, TTC14-DT, TTC16, TTC17, TTC19, TTC21A, TTC21B, TTC23, TTC23L, TTC23L-AS1, TTC27, TTC28,
TTC28-AS1, TTC31, TTC32, TTC33, TTC36-AS1, TTC39A, TTC39B, TTC39C-AS1, TTC4, TTC41P, TTC6, TTC7A, TTC7B, TTC7B-AS1, TTC8, TTC9, TTC9-DT, TTC9C, TTF1, TTF2, TTI1, TTI2, TTK, TTL, TTLL11,
TTLL12, TTLL13, TTLL3, TTLL4, TTLL5, TTLL7, TTLL9, TTPA, TTPAL, TTTY14, TTYH1, TTYH2, TTYH3, TUB, TUBA1A, TUBA1B, TUBA1C, TUBA3FP, TUBA3GP, TUBA4A, TUBB, TUBB2B, TUBB3, TUBB4B, TUBB6P1,
TUBB8P1, TUBB8P6, TUBD1, TUBE1, TUBG1, TUBG2, TUBGCP3, TUBGCP5, TUBGCP6, TUFM, TUFT1, TUG1, TULP1, TULP3, TULP4, TUSC1, TUSC2, TUSC3, TUT1, TUT4, TUT7, TVP23A, TVP23B, TVP23C, TWF1,
TWF2-DT, TWNK, TXK, TXLNA, TXLNG, TXN, TXN2, TXNDC11, TXNDC12, TXNDC12-AS1, TXNDC15, TXNDC16, TXNDC17, TXNDC5, TXNDC9, TXNIP, TXNL1, TXNL4A, TXNL4B, TXNRD1, TXNRD1-AS1, TXNRD2, TXNRD3, TYK2, TYMS,
TYRO3, TYRP1, TYSND1, TYW1, TYW1B, TYW2, TYW3, TYW5, TZMP1, U2AF1L4, U2AF2, U2SURP, U2SURP-AS1, U47924.1, U7, U91328.2, U95743.1, UACA, UAP1, UBA1, UBA3, UBA5, UBA52, UBA52P9, UBA6,
UBA6-DT, UBAC1, UBAC2, UBAC2-AS1, UBALD1, UBALD2, UBAP1, UBAP1L, UBAP2, UBAP2L, UBASH3B, UBB, UBC, UBE2B, UBE2C, UBE2D1, UBE2D2, UBE2D3, UBE2DNL, UBE2E1, UBE2E3, UBE2F, UBE2F-SCLY, UBE2G1, UBE2G2,
UBE2H, UBE2I, UBE2J2, UBE2L6, UBE2M, UBE2N, UBE2O, UBE2Q1, UBE2Q2, UBE2Q2P1, UBE2Q2P2, UBE2R2, UBE2R2-AS1, UBE2S, UBE2T, UBE2U, UBE2V1, UBE2V2, UBE2W, UBE2Z, UBE3A, UBE3B, UBE3C, UBE3D, UBE4A,
UBE4B, UBFD1, UBL3, UBL5, UBL7, UBL7-DT, UBLCP1, UBN1, UBN2, UBOX5, UBP1, UBQLN1, UBQLN1-AS1, UBQLN2, UBQLN4, UBR1, UBR2, UBR3, UBR4, UBR5, UBR7, UBTD1, UBTF, UBXN1, UBXN10-AS1,
UBXN11, UBXN2A, UBXN2B, UBXN4, UBXN7, UBXN8, UCHL1, UCHL1-DT, UCHL3, UCHL5, UCK2, UCKL1, UCP2, UEVLD, UFC1, UFD1, UFD1-AS1, UFM1, UFSP1, UFSP2, UGCG, UGDH, UGDH-AS1, UGGT1, UGGT2,
UGP2, UGT1A6, UGT2B15, UGT2B7, UGT3A1, UGT3A2, UGT8, UHMK1, UHRF1, UHRF2, UIMC1, ULBP1, ULBP2, ULBP3, ULK1, ULK3, ULK4, UMAD1, UMOD, UMODL1, UMPS, UNC13A, UNC13B, UNC13C, UNC45A,
UNC50, UNC5B, UNC5B-AS1, UNC79, UNC80, UNC93A, UNC93B1, UNG, UNK, UNKL, UNKL-AS1, UPF1, UPF2, UPF3B, UPP1, UPP2, UPRT, UQCC1, UQCC2, UQCC4, UQCC5, UQCC6, UQCR10, UQCR11, UQCRB,
UQCRB-AS1, UQCRC1, UQCRC2, UQCRH, UQCRHL, UQCRQ, URB1, URB2, URGCP, URGCP-MRPS24, URI1, UROD, UROS, USE1, USF1, USF3, USH1C, USH2A, USH2A-AS2, USHBP1, USO1, USP1, USP11, USP12, USP13,
USP14, USP15, USP19, USP2, USP2-AS1, USP20, USP21, USP22, USP24, USP25, USP26, USP27X, USP27X-DT, USP3, USP3-AS1, USP30, USP31, USP32, USP32P1, USP34, USP34-DT, USP35, USP36, USP37, USP39,
USP4, USP40, USP41P, USP42, USP43, USP44, USP45, USP47, USP48, USP49, USP5, USP53, USP54, USP6NL, USP7, USP8, USP8P1, USP9X, USPL1, UST, UTP11, UTP14A, UTP15, UTP18, UTP20,
UTP23, UTP25, UTP3, UTP4, UTP6, UTRN, UTS2, UTS2B, UVRAG, UVSSA, UXS1, UXT-AS1, VAC14, VAMP1, VAMP2, VAMP3, VAMP4, VAMP7, VAMP8, VANGL1, VANGL2, VAPA, VAPB, VARS1, VARS2,
VASH2, VASP, VAT1, VAV2, VAV3, VAV3-AS1, VAX1, VBP1, VCAN, VCF1, VCF2, VCL, VCP, VCPIP1, VCPKMT, VDAC1, VDAC2, VDAC3, VDR, VEGFA, VEPH1, VEZF1, VEZT, VGF, VGLL3,
VGLL4, VHL, VHRT, VIL1, VILL, VIM, VIM-AS1, VIPAS39, VIPR2, VIRMA, VIRMA-DT, VIT, VKORC1, VLDLR, VLDLR-AS1, VMA12, VMA22, VMAC, VMP1, VN1R103P, VN1R106P, VN1R40P, VOPP1, VPREB3, VPS11,
VPS13A, VPS13B, VPS13B-DT, VPS13C, VPS13D, VPS18, VPS25, VPS26A, VPS26B, VPS26C, VPS29, VPS33A, VPS33B, VPS33B-DT, VPS35, VPS35L, VPS36, VPS37A, VPS37B, VPS37C, VPS37D, VPS39, VPS41, VPS45, VPS4A,
VPS4B, VPS50, VPS51, VPS52, VPS53, VPS54, VPS72, VPS8, VPS9D1, VRK1, VRK2, VRK3, VRTN, VSIG1, VSIG10, VSNL1, VSTM2A-OT1, VSTM2L, VTA1, VTI1A, VTI1B, VTN, VTRNA1-1, VTRNA1-2, VTRNA1-3,
VWA2, VWA3A, VWA3B, VWA5A, VWA5B1, VWA5B2, VWA8, VWC2, VWC2L, VXN, WAC, WAPL, WAPL-DT, WARS1, WARS2, WARS2-AS1, WASF1, WASF2, WASHC2C, WASHC2FP, WASHC3, WASHC4, WASHC5, WASL, WASL-DT,
WBP1, WBP11, WBP2, WBP4, WDCP, WDFY1, WDFY2, WDFY3, WDFY3-AS2, WDHD1, WDPCP, WDR1, WDR11, WDR11-DT, WDR12, WDR13, WDR18, WDR19, WDR20, WDR24, WDR25, WDR26, WDR27, WDR3, WDR31,
WDR33, WDR35, WDR35-DT, WDR36, WDR37, WDR38, WDR41, WDR43, WDR45, WDR45B, WDR46, WDR47, WDR48, WDR49, WDR5, WDR53, WDR53P1, WDR54, WDR55, WDR59, WDR5B, WDR5B-DT, WDR6, WDR62, WDR7,
WDR70, WDR73, WDR74, WDR75, WDR77, WDR81, WDR82, WDR83, WDR83OS, WDR86, WDR86-AS1, WDR87, WDR89, WDR90, WDR91, WDTC1, WEE1, WEE2-AS1, WFDC10A, WFDC10B, WFDC13, WFDC2, WFDC3, WFDC8, WFIKKN1,
WFS1, WHAMM, WHAMMP4, WHR1, WHRN, WHSC1L2P, WIPF1, WIPF2, WIPI1, WIPI2, WLS, WNK1, WNK3, WNT1, WNT11, WNT2B, WNT3, WNT5A, WNT5A-AS1, WNT5B, WNT6, WNT9B, WRAP53, WRAP73, WRN,
WRNIP1, WSB1, WSB2, WSCD1, WSCD2, WT1-AS, WTAP, WTAPP1, WWC1, WWOX, WWP1, WWP1-AS1, WWP2, WWTR1, WWTR1-AS1, XAB2, XBP1, XDH, XIAP, XIAPP3, XIRP2, XK, XKR4, XKR4-AS1, XKR8,
XKR9, XNDC1N, XPC, XPNPEP1, XPNPEP3, XPO1, XPO4, XPO5, XPO6, XPO7, XPOT, XPOTP1, XPR1, XRCC1, XRCC2, XRCC3, XRCC4, XRCC5, XRCC6, XRN1, XRN2, XRRA1, XTBD1, XXYLT1, XYLB,
YAE1, YAE1-DT, YAF2, YAP1, YAP1-DT, YARS1, YARS2, YBEY, YBX1, YBX1P7, YBX3, YDJC, YEATS4, YIF1A, YIF1B, YIPF1, YIPF2, YIPF3, YIPF4, YIPF5, YIPF6, YIPF7, YJU2, YJU2B, YKT6,
YLPM1, YME1L1, YOD1, YPEL1, YPEL2, YPEL3, YPEL3-DT, YPEL4, YPEL5, YTHDC1, YTHDC2, YTHDF1, YTHDF1P1, YTHDF2, YTHDF3, YWHAB, YWHAE, YWHAEP7, YWHAG, YWHAH, YWHAQ, YWHAQP5, YWHAZ, YY1, YY1AP1,
Y_RNA, Z82214.1, Z82244.2, Z83851.1, Z93241.1, Z93930.2, Z93930.3, Z95114.4, Z96074.1, Z97198.1, Z97205.2, Z98749.1, Z98752.4, Z98884.1, Z99572.1, Z99774.1, Z99943.1, ZAR1L, ZBED11, ZBED3, ZBED3-AS1, ZBED5, ZBED5-AS1, ZBED6, ZBED8L,
ZBP1, ZBTB1, ZBTB10, ZBTB11, ZBTB11-AS1, ZBTB12, ZBTB14, ZBTB17, ZBTB18, ZBTB2, ZBTB20, ZBTB20-AS5, ZBTB22, ZBTB25, ZBTB26, ZBTB3, ZBTB32, ZBTB35, ZBTB37, ZBTB38, ZBTB4, ZBTB40, ZBTB41, ZBTB43, ZBTB44,
ZBTB44-DT, ZBTB45, ZBTB48, ZBTB49, ZBTB5, ZBTB6, ZBTB7A, ZBTB7B, ZBTB7C, ZBTB8A, ZBTB8B, ZBTB9, ZC2HC1A, ZC2HC1C, ZC3H10, ZC3H11A, ZC3H12A, ZC3H12C, ZC3H13, ZC3H14, ZC3H15, ZC3H18, ZC3H3, ZC3H4, ZC3H6,
ZC3H7A, ZC3H7B, ZC3H8, ZC3HAV1, ZC3HAV1L, ZC3HC1, ZC4H2, ZCCHC10, ZCCHC12, ZCCHC18, ZCCHC2, ZCCHC24, ZCCHC4, ZCCHC7, ZCCHC8, ZCCHC9, ZCRB1, ZCWPW1, ZDHHC1, ZDHHC11, ZDHHC12, ZDHHC13, ZDHHC16, ZDHHC17, ZDHHC18,
ZDHHC21, ZDHHC22, ZDHHC24, ZDHHC4, ZDHHC5, ZDHHC6, ZDHHC7, ZDHHC8, ZDHHC8BP, ZEB1, ZEB1-AS1, ZEB2, ZEB2-AS1, ZER1, ZFAND1, ZFAND2A, ZFAND2A-DT, ZFAND2B, ZFAND3, ZFAND3-DT, ZFAND4, ZFAND5, ZFAND6, ZFAS1, ZFAT,
ZFC3H1, ZFHX2, ZFHX3, ZFHX3-AS1, ZFHX4-AS1, ZFP1, ZFP2, ZFP30, ZFP36L1, ZFP36L2, ZFP37, ZFP41, ZFP42, ZFP62, ZFP64, ZFP69B, ZFP90, ZFP91, ZFPL1, ZFTRAF1, ZFX, ZFY, ZFYVE1, ZFYVE19, ZFYVE21,
ZFYVE26, ZFYVE28, ZGRF1, ZHX1, ZHX1-C8orf76, ZHX2, ZHX3, ZIC1, ZIC2, ZIC3, ZIC4, ZIC5, ZIK1, ZKSCAN1, ZKSCAN2, ZKSCAN3, ZKSCAN4, ZKSCAN5, ZKSCAN7, ZKSCAN8, ZMAT1, ZMAT2, ZMAT4, ZMAT5, ZMIZ1,
ZMIZ1-AS1, ZMIZ2, ZMPSTE24, ZMYM1, ZMYM2, ZMYM4, ZMYM5, ZMYM6, ZMYND10, ZMYND11, ZMYND12, ZMYND15, ZMYND19, ZMYND8, ZNF10, ZNF100, ZNF101, ZNF106, ZNF107, ZNF112, ZNF114, ZNF12, ZNF121, ZNF132, ZNF133,
ZNF134, ZNF135, ZNF136, ZNF138, ZNF14, ZNF140, ZNF141, ZNF142, ZNF143, ZNF143-AS1, ZNF146, ZNF148, ZNF154, ZNF155, ZNF16, ZNF165, ZNF169, ZNF17, ZNF174, ZNF175, ZNF18, ZNF180, ZNF181, ZNF182, ZNF184,
ZNF189, ZNF19, ZNF195, ZNF2, ZNF20, ZNF200, ZNF202, ZNF207, ZNF211, ZNF212, ZNF213, ZNF213-AS1, ZNF214, ZNF215, ZNF217, ZNF219, ZNF222, ZNF223, ZNF224, ZNF225, ZNF225-AS1, ZNF226, ZNF227, ZNF23, ZNF230,
ZNF230-DT, ZNF232, ZNF232-AS1, ZNF234, ZNF235, ZNF239, ZNF24, ZNF25, ZNF25-DT, ZNF250, ZNF251, ZNF252P, ZNF252P-AS1, ZNF253, ZNF254, ZNF256, ZNF26, ZNF260, ZNF263, ZNF264, ZNF266, ZNF268, ZNF271P, ZNF273, ZNF274,
ZNF276, ZNF277, ZNF28, ZNF280C, ZNF280D, ZNF281, ZNF282, ZNF283, ZNF284, ZNF285, ZNF286A, ZNF287, ZNF292, ZNF295-AS1, ZNF3, ZNF30, ZNF300, ZNF302, ZNF304, ZNF311, ZNF317, ZNF318, ZNF32, ZNF324, ZNF324B,
ZNF326, ZNF329, ZNF331, ZNF335, ZNF337, ZNF337-AS1, ZNF33A, ZNF33B, ZNF34, ZNF341, ZNF341-AS1, ZNF343, ZNF345, ZNF346, ZNF35, ZNF350, ZNF354A, ZNF354B, ZNF358, ZNF362, ZNF367, ZNF37A, ZNF37BP, ZNF383, ZNF384,
ZNF385A, ZNF385B, ZNF385C, ZNF385D, ZNF385D-AS2, ZNF391, ZNF394, ZNF397, ZNF398, ZNF408, ZNF41, ZNF414, ZNF416, ZNF417, ZNF418, ZNF419, ZNF425, ZNF426, ZNF426-DT, ZNF428, ZNF429, ZNF43, ZNF430, ZNF431, ZNF432,
ZNF433, ZNF433-AS1, ZNF436, ZNF436-AS1, ZNF44, ZNF440, ZNF441, ZNF442, ZNF443, ZNF444, ZNF446, ZNF449, ZNF45, ZNF451, ZNF460, ZNF460-AS1, ZNF461, ZNF468, ZNF471, ZNF473, ZNF474, ZNF475, ZNF48, ZNF484, ZNF485,
ZNF486, ZNF487, ZNF488, ZNF490, ZNF491, ZNF492, ZNF493, ZNF497, ZNF500, ZNF501, ZNF502, ZNF503, ZNF503-AS2, ZNF506, ZNF510, ZNF511, ZNF512, ZNF513, ZNF514, ZNF516, ZNF516-AS1, ZNF516-DT, ZNF518A, ZNF519, ZNF521,
ZNF524, ZNF525, ZNF526, ZNF527, ZNF529, ZNF529-AS1, ZNF530, ZNF532, ZNF540, ZNF543, ZNF544, ZNF546, ZNF547, ZNF548, ZNF549, ZNF551, ZNF552, ZNF554, ZNF555, ZNF557, ZNF558, ZNF559, ZNF559-ZNF177, ZNF561, ZNF561-AS1,
ZNF562, ZNF563, ZNF564, ZNF565, ZNF566, ZNF566-AS1, ZNF569, ZNF56P, ZNF57, ZNF570, ZNF571, ZNF572, ZNF573, ZNF574, ZNF575, ZNF576, ZNF577, ZNF578, ZNF579, ZNF580, ZNF581, ZNF582, ZNF582-DT, ZNF583, ZNF584,
ZNF585A, ZNF585B, ZNF586, ZNF587, ZNF587B, ZNF589, ZNF592, ZNF593, ZNF594, ZNF594-DT, ZNF597, ZNF598, ZNF599, ZNF606, ZNF606-AS1, ZNF607, ZNF608, ZNF609, ZNF610, ZNF611, ZNF613, ZNF614, ZNF615, ZNF616, ZNF620,
ZNF621, ZNF622, ZNF623, ZNF624, ZNF625, ZNF626, ZNF627, ZNF628, ZNF629, ZNF630, ZNF638, ZNF639, ZNF641, ZNF644, ZNF646, ZNF649, ZNF649-AS1, ZNF652, ZNF652-AS1, ZNF653, ZNF654, ZNF655, ZNF658, ZNF66, ZNF664,
ZNF665, ZNF668, ZNF669, ZNF670, ZNF670-ZNF695, ZNF672, ZNF674, ZNF674-AS1, ZNF675, ZNF677, ZNF678, ZNF680, ZNF681, ZNF682, ZNF684, ZNF687, ZNF687-AS1, ZNF688, ZNF689, ZNF69, ZNF691, ZNF691-DT, ZNF692, ZNF692-DT, ZNF695,
ZNF696, ZNF697, ZNF699, ZNF7, ZNF70, ZNF701, ZNF703, ZNF704, ZNF706, ZNF708, ZNF709, ZNF71, ZNF710, ZNF711, ZNF713, ZNF714, ZNF718, ZNF721, ZNF724, ZNF726, ZNF729, ZNF730, ZNF732, ZNF736, ZNF737,
ZNF738, ZNF74, ZNF740, ZNF747, ZNF747-DT, ZNF749, ZNF750, ZNF75A, ZNF75D, ZNF76, ZNF761, ZNF763, ZNF764, ZNF766, ZNF767P, ZNF768, ZNF77, ZNF770, ZNF772, ZNF774, ZNF775, ZNF775-AS1, ZNF776, ZNF777, ZNF778,
ZNF778-DT, ZNF780A, ZNF780B, ZNF781, ZNF782, ZNF784, ZNF785, ZNF786, ZNF787, ZNF789, ZNF79, ZNF790, ZNF791, ZNF793, ZNF793-AS1, ZNF799, ZNF8, ZNF8-DT, ZNF8-ERVK3-1, ZNF800, ZNF804A, ZNF805, ZNF808, ZNF81, ZNF813,
ZNF814, ZNF816, ZNF816-ZNF321P, ZNF821, ZNF823, ZNF826P, ZNF827, ZNF83, ZNF830, ZNF836, ZNF837, ZNF839, ZNF84, ZNF84-DT, ZNF843, ZNF844, ZNF845, ZNF85, ZNF853, ZNF860, ZNF862, ZNF865, ZNF875, ZNF878, ZNF879,
ZNF880, ZNF891, ZNF892, ZNF90, ZNF91, ZNF92, ZNF93, ZNFX1, ZNG1E, ZNHIT1, ZNHIT2, ZNHIT3, ZNHIT6, ZNRD2, ZNRF1, ZNRF2, ZNRF3, ZNRF3-AS1, ZPLD1, ZPR1, ZRANB2, ZRANB2-DT, ZRANB3, ZSCAN12, ZSCAN16,
ZSCAN16-AS1, ZSCAN18, ZSCAN2, ZSCAN20, ZSCAN21, ZSCAN22, ZSCAN23, ZSCAN25, ZSCAN26, ZSCAN30, ZSCAN31, ZSCAN32, ZSCAN5A, ZSCAN5A-AS1, ZSCAN9, ZSWIM1, ZSWIM3, ZSWIM4, ZSWIM5, ZSWIM6, ZSWIM7, ZSWIM8, ZSWIM9, ZUP1, ZW10,
ZWILCH, ZWINT, ZYG11A, ZYX, ZZEF1, ZZZ3
